DISEASES Text-mining Gene-Disease Association Evidence Scores
Organism: Homo sapiens
Source: Harmonizome
gene-disease co-occurrence scores from text-mining biomedical abstracts

## endometrial mucinous adenocarcinoma
Genes: MUC1, CDKN2A, PGR, PAX2, MKI67, ESR1

## spinal cord lymphoma
A spinal cancer that is located_in the spinal cord and derives_from lymphocytes. (Human Disease Ontology, DOID_14150)
Genes: CNST, CABIN1

## cerebral sarcoidosis
Genes: LYZ, ACE

## urethral syndrome
Genes: BCKDHA, KLK4, KLK3, CXCL8, MN1

## chronic ethmoiditis
A ethmoid sinusitis which lasts for 12 weeks or more. (Human Disease Ontology, DOID_9312)
Genes: MUC7, MUC2, MUC4, MUC6, MUC5B, MUC1

## stereotypic movement disorder
A specific developmental disorder that is characterized by repeated, rhythmic, purposeless movements or activities such as head banging, nail biting, or body rocking. (Human Disease Ontology, DOID_2303)
Genes: SLITRK1, ABCB6, MECP2, CCK, NPY, TAC1

## female stress incontinence
Genes: MEOX2, UST, SLC6A1, MMD, LAX1, ESR1

## peroneal neuropathy
Genes: LITAF, CST7, ECI1, OR10K2, TNFRSF1B

## jaw-winking syndrome
OMIM mapping confirmed by DO. [SN]. (Human Disease Ontology, DOID_560)
Genes: MRAP, FOS, NRAS, KRAS, HRAS

## diffuse cutaneous mastocytosis
Genes: SERPINB6, KIT, SERPINB1, PTGDS, CD34, IL3

## cicatricial ectropion
Genes: LAX1, UROS, TGM1, CBS, HLA-C, EGFR

## fetishism
Genes: EGOT, KHDRBS3, SLC4A4, CBS, ITGA2, GNRH1

## geographic tongue
An atrophic glossitis that is characterized as an inflammatory condition of the mucous membrane of the tongue, usually on the dorsal surface. (Human Disease Ontology, DOID_1455)
Genes: THEM5, HSPB7, HLA-A, NDUFA5, HLA-DQB3, HLA-C

## pyosalpinx
Genes: PLEK2, NR0B1, KIT, CRP, PTGS2, APOE

## acute necrotizing encephalitis
Genes: FOLR1, TBX21, GZMB, PRF1, MTHFR, FOXP3

